Disease: Deafness
Species: Rattus norvegicus
Database: Rat Genome Database disease ontology annotations
Description: A general term for the complete loss of the ability to hear from both ears.
Identifier: DOID:9008681
Synonyms: Acquired Deafness; Bilateral Deafness; Complete Hearing Loss; Deaf Mutism; Extreme Hearing Loss; Prelingual Deafness
Parent terms: is a Hearing Loss
Child terms with annotated genes: nonsyndromic deafness (179); temtamy preaxial brachydactyly syndrome (1); Muckle-Wells syndrome (2); Perrault syndrome (11); ITM2B-related cerebral amyloid angiopathy 2 (1); hereditary sensory neuropathy type 1E (1); Burn-McKeown syndrome (1); autosomal dominant congenital deafness with onychodystrophy (1); X-linked intellectual disability-hypotonic facies syndrome-1 (2); X-linked mental retardation Gustavson type (1); Siddiqi syndrome (1); multiple synostoses syndrome 1 (2); Tietz syndrome (1); 3-methylglutaconic aciduria with deafness, encephalopathy, and Leigh-like syndrome (2); X-linked Alport syndrome (5); autosomal dominant nonsyndromic deafness 65 (1); high myopia-sensorineural deafness syndrome (1); Keipert syndrome (1); X-linked retinitis pigmentosa and sinorespiratory infections (2); LEUKOENCEPHALOPATHY, PROGRESSIVE, INFANTILE-ONSET, WITH OR WITHOUT DEAFNESS (1); COLOBOMA, OSTEOPETROSIS, MICROPHTHALMIA, MACROCEPHALY, ALBINISM, AND DEAFNESS (1); Fine-Lubinsky Syndrome (3); Hypokalemic Tubulopathy and Deafness (1); DEAFNESS, CATARACT, IMPAIRED INTELLECTUAL DEVELOPMENT, AND POLYNEUROPATHY (1); Mandibular Hypoplasia, Deafness, Progeroid Features, and Lipodystrophy Syndrome (1); DEAFNESS, CONGENITAL, AND ADULT-ONSET PROGRESSIVE LEUKOENCEPHALOPATHY (1); Sinoatrial Node Dysfunction and Deafness (1); Deaf-Blind Disorders (41); Keratitis-Ichthyosis-Deafness Syndrome (2); Congenital Myopathy with Neuropathy and Deafness (1)
Evidence codes: IAGP association of genotype and phenotype; IEP expression pattern; ISO sequence orthology

Genes annotated directly (57):
- Adgrg1 (adhesion G protein-coupled receptor G1): ISO from ClinVar PMID:25741868
- Adgrv1 (adhesion G protein-coupled receptor V1): ISO from ClinVar PMID:25741868
- Afg2a (AAA ATPase AFG2A): ISO from ClinVar PMID:25741868
- Ak2 (adenylate kinase 2): ISO from CTD PMID:19043416
- Aqp4 (aquaporin 4): ISO PMID:11406631
- Bdnf (brain-derived neurotrophic factor): ISO from CTD PMID:18607918 | treatment, ISO PMID:21452221; ISO PMID:23150788
- Cacna1d (calcium voltage-gated channel subunit alpha1 D): ISO PMID:10929716; ISO from CTD PMID:15357422
- Cdc14a (cell division cycle 14A): ISO from CTD PMID:29293958
- Cdh23 (cadherin-related 23): ISO from ClinVar PMID:30303587
- Cldn14 (claudin 14): ISO from CTD PMID:11163249 | susceptibility, ISO PMID:11163249
- Coch (cochlin): susceptibility, ISO PMID:9806553
- Col4a5 (collagen type IV alpha 5 chain): ISO from ClinVar PMID:25741868
- Crym (crystallin, mu): ISO PMID:12471561
- Diaph1 (diaphanous-related formin 1): ISO from ClinVar PMID:24781755
- Eps8 (EGFR pathway substrate 8, signaling adaptor): ISO from ClinVar PMID:25741868
- Espn (espin): ISO PMID:10975527; ISO from CTD PMID:15286153; ISO from ClinVar PMID:25741868
- Esr2 (estrogen receptor 2): ISO PMID:19293293
- Gjb1 (gap junction protein, beta 1): treatment, ISO PMID:21813206
- Gjb2 (gap junction protein, beta 2): ISO from ClinVar PMID:10204859; ISO from CTD PMID:16172043; ISO PMID:22975134
- Gjb3 (gap junction protein, beta 3): ISO from CTD PMID:9843210
- Ids (iduronate 2-sulfatase): ISO from ClinVar PMID:25741868
- Igf1 (insulin-like growth factor 1): ISO PMID:20661454
- Ildr1 (immunoglobulin-like domain containing receptor 1): ISO from ClinVar PMID:21255762
- Jag1 (jagged canonical Notch ligand 1): ISO from CTD PMID:12022040; ISO from ClinVar PMID:25741868
- Kcne1 (potassium voltage-gated channel subfamily E regulatory subunit 1): ISO from ClinVar PMID:10973849
- Kcnj10 (potassium inwardly-rectifying channel, subfamily J, member 10): ISO PMID:12618319
- Kcnk1 (potassium two pore domain channel subfamily K member 1): IEP PMID:17884299
- Kcnk10 (potassium two pore domain channel subfamily K member 10): IEP PMID:17884299
- Kcnk3 (potassium two pore domain channel subfamily K member 3): IEP PMID:17884299
- Kcnq1 (potassium voltage-gated channel subfamily Q member 1): IAGP PMID:16368876
- Kcnq1<dfk>: IAGP PMID:16368876
- Loxhd1 (lipoxygenase homology PLAT domains 1): ISO from ClinVar PMID:19732867
- Lrrc51 (leucine rich repeat containing 51): ISO from CTD PMID:18953341
- Mitf (melanocyte inducing transcription factor): ISO from CTD PMID:9158138
- Msrb3 (methionine sulfoxide reductase B3): ISO from ClinVar PMID:25741868
- mt-Nd5 (NADH dehydrogenase 5, mitochondrial): ISO from ClinVar PMID:28027978
- Myh9 (myosin, heavy chain 9): ISO from ClinVar PMID:10973259
- Myo7a (myosin VIIA): IAGP PMID:15965244; ISO from ClinVar PMID:22135276; ISO PMID:22381527; 1 more
- Otof (otoferlin): ISO from ClinVar PMID:12525542; ISO PMID:17055430; ISO from CTD PMID:17967520
- Pax3 (paired box 3): ISO from CTD PMID:14556253
- Pcdh15 (protocadherin related 15): IAGP PMID:19151506; ISO from ClinVar; ISO from CTD PMID:10978835
- Pjvk (pejvakin): ISO from ClinVar PMID:17301963; ISO from CTD PMID:17329413
- Pola1 (DNA polymerase alpha 1, catalytic subunit): ISO from ClinVar PMID:25741868
- Pold1 (DNA polymerase delta 1, catalytic subunit): ISO from CTD PMID:23770608
- Pou3f4 (POU class 3 homeobox 4): ISO from ClinVar PMID:29287890; ISO PMID:7839145; ISO PMID:9298820
- Pou4f3 (POU class 4 homeobox 3): ISO PMID:9506947
- Ret (ret proto-oncogene): IEP PMID:16738479
- Serac1 (serine active site containing 1): ISO from CTD PMID:22683713
- Slc19a2 (solute carrier family 19 member 2): ISO PMID:10391221
- Slc26a4 (solute carrier family 26 member 4): ISO from ClinVar PMID:11317356; ISO PMID:12676893; ISO PMID:12974744; 4 more
- Slc26a5 (solute carrier family 26 member 5): ISO from CTD PMID:12719379
- Smad4 (SMAD family member 4): ISO from CTD PMID:22158539
- Tmc1 (transmembrane channel-like 1): ISO from ClinVar PMID:11850618
- Tmtc2 (transmembrane O-mannosyltransferase targeting cadherins 2): ISO from CTD PMID:27311106
- Trio (trio Rho guanine nucleotide exchange factor): ISO from ClinVar PMID:25741868
- Triobp (TRIO and F-actin binding protein): ISO from ClinVar PMID:24033266
- Ush1g (USH1 protein network component sans): ISO PMID:12588794; ISO from ClinVar PMID:25741868

Genes annotated directly: ISO from ClinVar (15):
Ankrd11, Bdp1, Clcnka, Gli2, Gpsm2, Grxcr1, Lhfpl5, Marveld2, Myo15a, Otog, Polr2c, Ptprq, Tbc1d24, Tmprss3, Whrn

Further genes annotated to more specific terms (199):
Abcc1, Actg1, Adamts1, Adcy1, Afg2b, Aifm1, Ap1b1, Arsg, Atoh1, Atp11a, Atp2b2, Atp6v1b1, Atp6v1b2, Atrx, Bsnd, C20h10orf105, Cabp2, Camk2a, Camk2b, Cat, Ccdc40, Ccdc50, Cd164, Cdk13, Ceacam16,
Cep135, Cep250, Cgn, Chsy1, Cib2, Cisd2, Clcn3, Cldn9, Clic5, Clpp, Clrn1, Clrn2, Cnksr1, Coasy, Col11a1, Col11a2, Col4a4, Col4a6, Coq8a, Crx, Cryl1, Ctbp1, Dap3, Dcdc2a, Dgkq,
Diablo, Diaph3, Dmxl2, Dnmt1, Dspp, Dysf, Ecscr, Eif4ebp3, Elmod3, Epha10, Eps8l2, Eral1, Esrp1, Esrrb, Eya4, Fbn1, Fgfrl1, Fitm2, Fmn1, Fn1, Foxi1, Fshr, Gab1, Gas2, Gdf5,
Gipc3, Gjb4, Gjb6, Gpc4, Gpn2, Gpr156, Gprasp2, Grap, Greb1l, Grhl2, Grxcr2, Gsdme, Gsk3b, H1f4, Hars1, Hars2, Hdac6, Hdlbp, Hgf, Homer2, Hsd17b4, Huwe1, Il1rn, Itm2b, Kars1,
Kcnj16, Kcnq4, Kiaa0586, Kif11, Kifbp, Kitlg, Klc2, Lars2, Lmna, Lmx1a, Map1b, Mcm2, Met, Mettl13, Minar2, Mir96, Mpdz, Mpzl2, Mrpl49, Msr1, Msx1, mt-Nd1, Myh14, Myo1a, Myo3a,
Myo6, Nars2, Nlrp3, Nog, Osbpl2, Otoa, Otogl, P2rx2, Pde1c, Pdzd7, Pi4kb, Pitx2, Pkhd1l1, Pls1, Pnpt1, Por, Ppip5k2, Prom1, Prph2, Prps1, Psap, Psmc3, Rab33a, Rai1, Rbmx,
Rdx, Rest, Ripor2, Ror1, Rpgr, Ryr1, S1pr2, Serpinb6a, Sirt3, Six1, Slc12a2, Slc17a8, Slc39a13, Slc44a4, Slc4a7, Slc52a2, Slitrk6, Smpx, Spns2, Sptbn4, Strc, Stx4, Syne4, Tecta, Tgfa,
Tgfb3, Thoc1, Timm8a1, Tjp2, Tmem132e, Tmem43, Tmie, Tmtc4, Tnc, Togaram2, Tprn, Trmu, Trpv4, Trrap, Tspear, Twnk, Txnl4a, Ush1c, Ush2a, Usp48, Wbp2, Wfs1, Zc3h12c, Zfhx4
